Relations of Homo sapiens PABIR3 in curated interaction databases, through Pathway Commons

PABIR3 interacts with ABCD3 (IntAct) [PMID 32814053]; CALR (IntAct) [PMID 32814053]; CRYAA (IntAct) [PMID 32814053]; DDX39A (BioGRID) [PMID 32393512]; DLST (IntAct) [PMID 32814053]; DMBT1 (BioGRID) [PMID 33961781]; DNAJB1 (IntAct) [PMID 32814053]; DYNC1H1 (IntAct) [PMID 32814053]; F13A1 (IntAct) [PMID 32814053]; GIPC1 (IntAct) [PMID 32814053]; HNRNPH1 (BioGRID) [PMID 26760575]; JCHAIN (BioGRID) [PMID 33961781]; KLK6 (IntAct) [PMID 32814053]; MUC5B (BioGRID) [PMID 33961781]; NEK7 (IntAct) [PMID 32814053]; PIGR (BioGRID) [PMID 33961781]; PPIA (BioGRID) [PMID 33961781]; RPS6KA3 (IntAct) [PMID 32814053]; SUB1 (IntAct) [PMID 32814053]; TAF7 (IntAct) [PMID 32814053]; ZDHHC17 (IntAct/BioGRID) [PMID 24705354].